Organism: Saccharomyces cerevisiae S288C
Source: Gene Ontology annotations
Aspect: biological process
Evidence codes: IGI genetic interaction; IMP mutant phenotype

Genes annotated directly (5):
- LRS4 (Lrs4p): involved in, IGI with SPO11, MCD1, REC8 PMID:12689592
- CSM1 (Csm1p): involved in, IGI with SPO11, MCD1, REC8 PMID:12689592
- DSN1 (MIND complex subunit DSN1): involved in, IGI with SPO11, SPO12 PMID:23861669; IGI with SPO11, MCD1, REC8 PMID:23861669
- MAM1 (Mam1p): involved in, IMP PMID:11163190; IGI with SPO11, SPO12 PMID:23861669
- HRR25 (serine/threonine protein kinase HRR25): involved in, IMP PMID:16990132

GO term: spindle attachment to meiosis I kinetochore
The cellular process in which spindle microtubules become physically associated with the proteins making up the kinetochore complex in meiosis I. During meiosis I sister kinetochores are lying next to each other facing the same spindle pole and monopolar attachment of the chromatid to the spindle occurs.
Identifier: GO:0051455
Synonyms: attachment of spindle microtubules to kinetochore involved in homologous chromosome segregation; attachment of spindle microtubules to kinetochore involved in meiosis I
Parent terms: is a attachment of meiotic spindle microtubules to kinetochore; part of meiotic metaphase I homologous chromosome alignment
